ATPase-coupled intramembrane lipid carrier activity
Sus scrofa, Gene Ontology annotations

Catalysis of the movement of lipids from one membrane leaflet to the other, driven by ATP hydrolysis. This includes flippases and floppases.

Identifier: GO:0140326
Parent terms: is a intramembrane lipid carrier activity; is a ATP-dependent activity
Child terms with annotated genes: flippase activity (14); floppase activity (14)
Aspect: molecular function
Evidence codes: IBA biological aspect of ancestor; IEA electronic annotation

Genes annotated directly: enables, IEA; IBA (15):
- ATP10D (ATPase phospholipid transporting 10D (putative))
- ATP11B (ATPase phospholipid transporting 11B (putative))
- LOC100625134 (phospholipid-transporting ATPase IB)
- ATP10A (ATPase phospholipid transporting 10A (putative))
- ATP9A (ATPase phospholipid transporting 9A)
- ATP8B3 (ATPase phospholipid transporting 8B3)
- LOC100523747 (phospholipid-transporting ATPase IB)
- ATP11A (ATPase phospholipid transporting 11A)
- ATP8A1 (ATPase phospholipid transporting 8A1)
- ABCA4 (ATP binding cassette subfamily A member 4)
- ATP8B4 (ATPase phospholipid transporting 8B4 (putative))
- ATP10B (ATPase phospholipid transporting 10B (putative))
- ATP8B2 (ATPase phospholipid transporting 8B2)
- LOC100156421 (phospholipid-transporting ATPase FetA)
- ATP8B1 (ATPase phospholipid transporting 8B1)

Genes annotated directly: enables, IEA (6):
- A0A287AE00
- ABCA1 (ATP binding cassette subfamily A member 1)
- ABCA7 (ATP binding cassette subfamily A member 7)
- ATP11C (ATPase phospholipid transporting 11C)
- ATP9B (ATPase phospholipid transporting 9B (putative))
- I3LV60

Further genes annotated to more specific terms (8):
CDC50A, ABCG1, RFT1, CDC50B, ABCB1, ABCA3, MFSD2A, ABCA2
